Disease: infantile Refsum disease
Species: Homo sapiens
Database: Rat Genome Database disease ontology annotations
Description: A peroxisomal disease that is characterized by neurological impairment, intellectual disability, hepatosplenomegaly and ichthyosis and results from the accumulation of very long chain fatty acids and phytanic acid, secondary to mutation in the PEX genes.
Identifier: DOID:0050444
Synonyms: autosomal neonatal adrenoleukodystrophy; infantile form of phytanic acid storage disease; infantile phytanic acid storage disease; infantile Refsum's disease; Infantile Refsums Disease; NEONATAL ADRENOLEUCODYSTROPHY
Parent terms: is a Refsum disease; is a peroxisomal disease
Evidence codes: EXP inferred from experiment; IAGP association of genotype and phenotype

Genes annotated directly (11):
- GATAD1 (GATA zinc finger domain containing 1): IAGP from ClinVar PMID:19105186
- LOC129998796: IAGP from ClinVar PMID:21031596
- PEX1 (peroxisomal biogenesis factor 1): EXP from CTD; IAGP from ClinVar PMID:10447258; IAGP from ClinVar PMID:11389485; 9 more
- PEX10 (peroxisomal biogenesis factor 10): IAGP from ClinVar PMID:10862081; IAGP from ClinVar PMID:19127411
- PEX12 (peroxisomal biogenesis factor 12): IAGP from ClinVar PMID:10527683; IAGP from ClinVar PMID:14571262; IAGP from ClinVar PMID:15542397
- PEX13 (peroxisomal biogenesis factor 13): IAGP from ClinVar PMID:10332040; IAGP from ClinVar PMID:25741868
- PEX16 (peroxisomal biogenesis factor 16): IAGP from ClinVar PMID:11890679; IAGP from ClinVar PMID:24091540; IAGP from ClinVar PMID:25741868; 1 more
- PEX2 (peroxisomal biogenesis factor 2): EXP from CTD PMID:10528859; IAGP from ClinVar PMID:10528859
- PEX26 (peroxisomal biogenesis factor 26): EXP from CTD PMID:12851857; IAGP from ClinVar PMID:25741868
- PEX6 (peroxisomal biogenesis factor 6): IAGP from ClinVar PMID:10408779; IAGP from ClinVar PMID:15542397; IAGP from ClinVar PMID:19105186; 4 more
- PEX7 (peroxisomal biogenesis factor 7): IAGP from ClinVar PMID:17576681
